Organism: Homo sapiens
Source: DisGeNET, all sources
Class: Disease or Syndrome

Score 0.3 or more (2):
- EDN1 (endothelin 1)
- PLAU (plasminogen activator, urokinase)

Score 0.1 to 0.3 (4):
- APOE (apolipoprotein E)
- ACE (angiotensin I converting enzyme)
- MTHFR (methylenetetrahydrofolate reductase)
- NOTCH3 (notch receptor 3)

Score below 0.1, mostly text-mined (227):
AGT, LPA, LPL, REN, RNF213, COL4A1, HGF, HP, NOS3, PON1, ACTA2, APP, KRIT1, CYBA, F2, TGFB1, SERPINA3, APOB, COL4A2, CYP2C19, DECR1, FABP2, GLA, LDLR, SERPINE1,
PTGS2, VCAM1, ADIPOQ, CHDH, MIR21, ACTG1, ACTG2, AGTR1, ANGPT2, VPS51, CD14, CETP, CRP, CST3, CX3CR1, DPP4, DSC3, EDNRB, GABPA, ICAM1, MMP9, MPO, MT-CO2, NFE2L2, NPPA,
OLR1, TNFRSF11B, PDE4D, PLG, PROC, SELP, SELPLG, SHBG, SPP1, TTR, TNFSF4, VEGFA, VWF, SELENBP1, FHL5, ACOT7, TARDBP, CCHCR1, VKORC1, ACTBL2, MIR146A, POTEKP, POTEM, MTCO2P12, ABCA1,
ACTB, ALB, ABCD1, ALOX5AP, APOA1, APOA4, ARSA, BCHE, CCND1, BRCA1, BTF3P11, BTK, CD40, CLU, CCR5, CPB2, CSF2, CTSG, CYP2C9, CYP4A11, DBP, DCN, ECE1, EDNRA, ESR1,
ESR2, F5, F13A1, FBN2, FGA, FGB, MTOR, G6PD, GCG, GLP1R, GPT, GRN, HIF1A, HMGB1, HMGCR, HMOX1, HNRNPK, HSPA4, IGF1, IL1A, IL1B, IL1RN, IL6, IL10, INSRR,
LAMC2, LEP, LGALS3, LIPC, LOX, LOXL1, LTC4S, MAPT, MEFV, MFGE8, MMP1, MMP2, MMP3, MMP12, MT-ND2, RNR2, MTRR, MYH9, NEFL, NOS1, NOS2, NOTCH1, NPR3, PAPPA, SERPINA5,
PCNT, ENPP1, PECAM1, RELN, PSEN1, PSEN2, SELE, SLC4A1, SNCA, SORL1, MAP3K7, TCN2, TGFB2, THBD, THBS1, TLR4, TNF, TP53, HSP90B1, PLA2G7, PICALM, CYP4F2, APOL1, NRP1, PER2,
NOG, KL, GSTO1, GDF15, KLK4, ATP6AP2, PAK4, HPSE, CYP46A1, ADAMTS13, SIRT1, BACE1, TPSG1, SAMHD1, NOX1, HPGDS, SETD2, SMARCAL1, INSIG2, TREM2, UGT1A1, SAMD9, RCBTB1, YY1AP1, SELENOS,
CLDND1, JPH3, ACE2, GAS5, FSD1, EHMT1, ADM2, FSD1L, NLRP3, ZG16B, SRXN1, LYPD4, RMST, STAC3, PCSK9, COPD, OR10A4, C1QTNF9, GOLGA6A, NANOS3, MCIDAS, MIR122, MIR132, MIR210, MIR221,
C20orf181, MIR1228

Disease: Cerebrovascular Disorders
UMLS: C0007820
